microRNA set: GO0071850 mitotic cell cycle arrest
Species: Rattus norvegicus
Database: miEAA, miRWalk GO mature

microRNAs (8):
- rno-miR-30d-5p
- rno-miR-208a-3p
- rno-miR-30e-5p
- rno-miR-222-3p
- rno-miR-221-3p
- rno-miR-30b-5p
- rno-miR-30a-5p
- rno-miR-30c-5p
